GO term: phosphate ion transport
Species: Mus musculus
Database: Gene Ontology annotations
Description: The directed movement of phosphate ions into, out of or within a cell, or between cells, by means of some agent such as a transporter or pore.
Identifier: GO:0006817
Parent terms: is a inorganic anion transport
Child terms with annotated genes: phosphate ion transmembrane transport (13); sodium-dependent phosphate transport (8)
Aspect: biological process
Evidence codes: IDA direct assay; IEA electronic annotation; IGI genetic interaction; ISO sequence orthology; ISS sequence or structural similarity

Genes annotated directly (6):
- Slc17a3 (solute carrier family 17 (sodium phosphate), member 3): involved in, ISS
- Slc17a7 (solute carrier family 17 (sodium-dependent inorganic phosphate cotransporter), member 7): involved in, IDA PMID:29642010; ISO
- Slc20a1 (solute carrier family 20, member 1): involved in, IEA; ISO
- Slc20a2 (solute carrier family 20, member 2): involved in, IEA
- Slc34a2 (solute carrier family 34 (sodium phosphate), member 2): acts upstream of or within, IGI with Ros1 PMID:12773415; IDA PMID:9826740 | involved in, IEA; ISO
- Slc34a3 (solute carrier family 34 (sodium phosphate), member 3): acts upstream of or within, IDA PMID:12690469 | involved in, ISO; IEA

Genes annotated directly: involved in, ISO (4):
Ip6k2, Slc17a6, Slc25a10, Slc34a1

Further genes annotated to more specific terms (10):
- Ank (progressive ankylosis)
- Slc17a1 (solute carrier family 17 (sodium phosphate), member 1)
- Slc17a4 (solute carrier family 17 (sodium phosphate), member 4)
- Slc17a8 (solute carrier family 17 (sodium-dependent inorganic phosphate cotransporter), member 8)
- Slc25a3 (solute carrier family 25 (mitochondrial carrier, phosphate carrier), member 3)
- Slc37a1 (solute carrier family 37 (glycerol-3-phosphate transporter), member 1)
- Slc37a2 (solute carrier family 37 (glycerol-3-phosphate transporter), member 2)
- Slc37a4 (solute carrier family 37 (glucose-6-phosphate transporter), member 4)
- Vdr (vitamin D (1,25-dihydroxyvitamin D3) receptor)
- Xpr1 (xenotropic and polytropic retrovirus receptor 1)
